# cervical adenocarcinoma

Organism: Rattus norvegicus
Source: Rat Genome Database disease ontology annotations
Evidence codes: ISO sequence orthology

A cervix carcinoma that derives from epithelial cells of glandular origin.

Genes annotated directly (4):
- Tff1 (trefoil factor 1): ISO PMID:10727981
- Spink1 (serine peptidase inhibitor, Kazal type 1): ISO PMID:2258083
- Tfrc (transferrin receptor): ISO PMID:9739406
- Tp53 (tumor protein p53): disease progression, ISO PMID:17354237

Further genes annotated to more specific terms (1):
Stk11

Identifier: DOID:3702
Synonyms: adenocarcinoma cervix uteri; adenocarcinoma of cervix; adenocarcinoma of the uterine cervix
Parent terms: is a cervix carcinoma; is a adenocarcinoma
Child terms with annotated genes: cervical mucinous adenocarcinoma (1)
